Organism: Drosophila melanogaster
Source: FlyBase phenotype annotations (phenotypic class, or the anatomical structure affected)

Genes whose perturbation gives this phenotype (5):
- htl (heartless): htl<AB42> PMID:15286786
- Hand (hand): Hand<ko> PMID:16467358
- kuz (kuzbanian): kuz<R1-4> PMID:16713197
- N (Notch): N<l1N-ts1> PMID:15286786
- srp (serpent): srp<2> PMID:15286786

Phenotype: lymph gland primordium
A(n) primordium that develops into some embryonic/larval lymph gland. It develops from some cardiogenic mesoderm.
Identifier: FBbt:00005467
Parent terms: is a developing embryonic structure; is a circulatory system primordium; is a trunk mesoderm derivative; part of dorsal closure embryo
